Organism: Mus musculus
Source: miEAA, GO Annotations indirect mature

microRNAs (33):
mmu-miR-129-5p, mmu-miR-7b-5p, mmu-miR-329-3p, mmu-miR-3064-5p, mmu-miR-10a-5p, mmu-miR-10b-5p, mmu-miR-669c-3p, mmu-miR-3085-3p, mmu-miR-466f-3p, mmu-miR-592-5p, mmu-miR-7a-5p, mmu-miR-466k, mmu-miR-466n-5p, mmu-miR-466q, mmu-miR-466l-5p, mmu-miR-181a-5p, mmu-miR-124-3p, mmu-miR-1a-3p, mmu-miR-362-5p, mmu-miR-149-5p, mmu-miR-466i-5p, mmu-miR-145a-5p, mmu-miR-7017-5p, mmu-miR-467f, mmu-miR-362-3p,
mmu-miR-758-3p, mmu-miR-129-1-3p, mmu-miR-5627-5p, mmu-miR-466d-5p, mmu-miR-129-2-3p, mmu-miR-297a-5p, mmu-miR-1896, mmu-miR-669n

microRNA set: negative regulation of interleukin-8 production (GO:0032717)
